# positive regulation of telomere maintenance via telomere lengthening (GO:1904358)

Organism: Mus musculus
Source: miEAA, GO Annotations indirect mature

microRNAs (15):
- mmu-miR-15a-5p
- mmu-miR-17-5p
- mmu-miR-190a-5p
- mmu-miR-3100-3p
- mmu-miR-342-3p
- mmu-miR-362-5p
- mmu-miR-377-3p
- mmu-miR-466f-3p
- mmu-miR-466f-5p
- mmu-miR-466q
- mmu-miR-467f
- mmu-miR-542-3p
- mmu-miR-669c-3p
- mmu-miR-672-3p
- mmu-miR-704
